Organism: Homo sapiens
Source: Enrichr library Rummagene signatures
Set type: gene sets mined from supplementary tables of open-access papers
Resource: https://rummagene.com/

Labelled up (60):
BATF2, C2, CCL8, CD180, CD274, CD38, CFAP69, CFB, CSF1, CXCL10, DMBT1, E2F2, FAM111A, FAM3B, FOXS1, FSCN1, GBP5, IFIT2, IFITM2, IFITM3, IL15RA, IL18, IRF1, ISG15, LAP3,
LCN2, MTHFD2, MX1, MX2, NUPR1, OAS2, P2RY1, P2RY6, PLAC8, RAB20, RAB3IP, RNF19B, ROR2, RSAD2, S100A8, S100A9, SCARB2, SEMA4D, SERINC2, SERPINB3, SERPINB4, SHROOM4, SLAMF8, SLC25A37, SLC28A3,
STAT1, STEAP2, STX11, STXBP1, TIAM2, TREM1, UBA7, UPP1, WARS1, ZBP1

Set: PMC4065264-supp G3.113.009936 TableS5.xls-Up-regulated Gene BIM-Gene ID
Study: PMC4065264
